intestinal
Homo sapiens, Harmonizome dataset GeneRIF Biological Term Annotations

Set type: biological term
Association: gene-biological term associations from literature-supported statements describing functions of genes
Measurement: association by literature curation

Genes (758):
ABCA1, ABCB1, ABCB11, ABCC1, ABCC2, ABCC3, ABCG2, ABCG5, ABCG8, ABO, ACE, ACE2, ACHE, ACP6, ACTG2, ACVR1, ADAM15, ADAM17, ADCY6, ADCYAP1, ADORA2B, ADRA2A, AGT, AGTR1, AHR,
AKT1, AKT2, ALB, ALCAM, ALPI, AMY2A, ANGPT2, ANLN, ANO1, ANXA10, APC, APLP1, APOA1, APOA4, APOA5, APOB, APOBEC1, APOC3, APOE, AQP10, AQP3, AREG, ARFRP1, ASCL2, ASIC1,
ATF2, ATG16L1, ATM, ATOH1, ATP7A, ATP8B1, AXIN2, B2M, B3GNT2, B4GALNT1, BAD, BAK1, BAX, BBC3, BCL2, BCL2L11, BCL2L2, BCL6, BCL9L, BCO1, BDKRB1, BDKRB2, BECN1, BEST2, BEST4,
BIRC3, BIRC5, BMI1, BMP4, BPI, BTRC, C1QA, C3, C5, C5AR1, CA9, CALB2, CALD1, CAMK2G, CAMP, CARD9, CASP2, CASP3, CASP8, CASP9, CASR, CAV1, CCK, CCL11, CCL14,
CCL15, CCL2, CCL20, CCL21, CCL5, CCN1, CCND1, CCR5, CCR6, CCR9, CD14, CD274, CD34, CD4, CD40, CD40LG, CD44, CD46, CD86, CDC42, CDH1, CDH17, CDK2, CDKN1A, CDKN1B,
CDKN2A, CDT1, CDX1, CDX2, CEBPA, CEBPD, CES1, CES2, CFTR, CHGA, CHRM3, CHUK, CILK1, CIRBP, CLDN1, CLDN12, CLDN2, CLDN3, CLDN4, CLMP, CLOCK, CLTRN, COL16A1, COMT, CREB1,
CREM, CRH, CSK, CSNK2A1, CSPG4, CTNNB1, CTSB, CTSC, CX3CR1, CXCL10, CXCL11, CXCL12, CXCL16, CXCL5, CXCL6, CXCL8, CXCL9, CXCR1, CXCR2, CXCR3, CXCR4, CYBA, CYP1A1, CYP26A1, CYP2E1,
CYP3A4, CYP3A5, DBN1, DDIT3, DEFA1, DEFA5, DEFA6, DEFB1, DEFB4A, DGAT1, DGKZ, DICER1, DKK1, DMBT1, DPP4, DSG2, DUOXA2, DUSP4, E2F4, EDN1, EFNB2, EGF, EGFR, EGLN2, EGR1,
EIF3A, ELF1, ELF3, ELK1, ELOA, ENPP7, EPB41L3, EPCAM, EPHB2, ERBB2, ERBB4, ERN1, ESR1, ESR2, EZR, F11R, F2RL1, F3, FAAH, FABP1, FABP2, FABP3, FAP, FAS, FASLG,
FASN, FBXW7, FCAMR, FCER1A, FCER1G, FCER2, FCGR1A, FCGR2A, FCGRT, FGF10, FGF19, FGF2, FGF23, FGF7, FLNA, FLOT1, FLOT2, FN1, FOS, FOXA1, FOXA2, FOXF1, FOXO3, FOXP3, FPR1,
FPR2, FXYD3, G6PC1, GAST, GATA4, GBP1, GCG, GCNT1, GDF15, GH1, GHRL, GIP, GJB6, GKN1, GLI2, GLP1R, GLP2R, GLS, GMNN, GNAI3, GPBAR1, GPR15, GPR39, GPR68, GPX2,
GRB2, GRIN3A, GRP, GRPR, GSK3A, GSK3B, GSTM1, GSTT1, GUCY2C, GZMB, GZMM, HAMP, HBEGF, HDAC1, HDAC2, HDC, HEPH, HES1, HFE, HGF, HIF1A, HLA-B, HLA-DQB1, HLTF, HMGB1,
HMOX1, HNF1A, HNF4A, HOXA10, HP, HPSE, HRH1, HSPA1A, HSPA1B, HSPA4, HSPA8, HSPB1, HTR2A, ICAM1, ICOS, ICOSLG, IDH1, IDO1, IFIH1, IFNG, IGF1, IGF1R, IGF2, IGF2BP1, IGFBP3,
IGFBP5, IKZF1, IL10, IL10RA, IL11, IL12A, IL13, IL15, IL17A, IL17C, IL17F, IL17RE, IL18, IL18BP, IL1A, IL1B, IL2, IL21, IL22, IL23A, IL23R, IL27, IL32, IL33, IL33R,
IL37, IL4, IL6, IL6ST, IL7, ILK, INSR, IRF1, IRF2, IRGM, ITGA2, ITGA4, ITGA5, ITGA6, ITGA8, ITGAV, ITGB1, ITGB3, ITGB7, ITLN1, JAK2, JAK3, JUN, JUND, KCNQ1,
KIR3DL1, KIT, KITLG, KLF4, KLF5, KRAS, KRT18, KRT20, KRT7, KRT8, KSR1, L1CAM, LCT, LEP, LEPR, LGALS3, LGR5, LIMK2, LST1, LTF, LY96, MADCAM1, MAK, MAP2K1, MAP2K2,
MAPK1, MAPK14, MAPK3, MAPK8, MAPK9, MAPKBP1, MARVELD3, MAVS, MBL2, ME1, MEF2A, MEF2B, MEF2C, MEN1, MEP1A, MET, MGAM, MGMT, MIR122, MIR155, MIR200A, MIR200B, MIR21, MIR29A, MIR29B1,
MIR29B2, MIR92B, MKI67, MLH1, MME, MMP1, MMP13, MMP2, MMP3, MMP9, MOK, MOS, MS4A8, MSH2, MSH6, MSI1, MTOR, MTTP, MUC1, MUC13, MUC16, MUC17, MUC2, MUC3A, MUC4,
MUC5AC, MUC6, MYB, MYC, MYCN, MYD88, MYLK, MYO5B, NAIP, NCR1, NCR2, NDUFA13, NEWENTRY, NFAT5, NFKB1, NFKBIA, NGF, NKRF, NKX2-3, NKX6-1, NLRP3, NOD1, NOD2, NOS2, NOTCH1,
NOX1, NPC1L1, NPY, NQO1, NR1H4, NR1I2, NR2F1, NR5A2, NRBP1, NRF1, NT5E, NTS, NUCLEOLIN, OCLN, P2RX7, P2RY2, P2RY6, PAGE4, PARP1, PAX6, PCSK9, PDGFRA, PDIA3, PDPK1, PDX1,
PDZD11, PDZK1, PEBP1, PELI3, PER2, PGA3, PGLYRP3, PGR, PHB1, PHLDA1, PHOX2A, PHOX2B, PI3, PIK3CA, PIK3CG, PKM, PLA2G4A, PLAGL1, PLCG1, PMS2, PNLIP, PON2, POR, PPARD, PPARG,
PPFIBP1, PQBP1, PRDM5, PRF1, PRKAB1, PRKCA, PRKCB, PRKCD, PRKCE, PRKCI, PRKCQ, PRKCZ, PRKD1, PRNP, PROC, PROM1, PROX1, PSMB8, PSMB9, PTAFR, PTEN, PTGS1, PTGS2, PTH, PTHLH,
PTK2, PTPN11, PTPN2, PTPN6, PYY, RAB25, RAB8A, RAC1, RACK1, RAPGEF4, RARG, RBP2, REG1A, REG1B, REG4, RELA, RET, RHOA, RHOB, RIGI, RIPK2, ROBO3, RPSA, RSPO1, RUNX1,
RUNX3, S100A12, S100A4, S100A8, S100A9, S100B, SAA1, SALL4, SAP30L, SAR1B, SAT2, SBNO1, SCARB1, SCN5A, SCNN1B, SCNN1G, SCRIB, SDC1, SELENOP, SELENOS, SELP, SELPLG, SERPINE1, SERPINE2, SERPINH1,
SGK1, SGPL1, SHC1, SHH, SI, SIGIRR, SIGLEC1, SIRT1, SLC10A2, SLC11A2, SLC12A2, SLC14A1, SLC15A1, SLC16A1, SLC16A9, SLC17A4, SLC19A1, SLC19A2, SLC19A3, SLC22A4, SLC23A1, SLC26A1, SLC26A3, SLC26A6, SLC2A12,
SLC2A2, SLC2A5, SLC30A10, SLC31A1, SLC34A2, SLC36A1, SLC36A3, SLC3A2, SLC40A1, SLC46A1, SLC4A4, SLC52A1, SLC52A3, SLC5A1, SLC5A6, SLC5A8, SLC6A4, SLC6A6, SLC9A2, SLC9A3, SLC9A8, SLCO1A2, SLCO1B1, SLCO2B1, SLCO3A1,
SMAD1, SMAD4, SMAD7, SMARCA2, SNX9, SOCS3, SOX10, SOX2, SOX9, SPDEF, SPHK1, SPP1, SPRY2, SRC, SREBF1, SREBF2, SST, SSUH2, ST14, STAT1, STAT3, STAT4, STAT6, STIM1, STIM2,
STIP1, STK39, STS, STX16, STXBP2, SYMPK, SYN1, SYT1, TAC1, TACR1, TACR2, TARDBP, TCAP, TCF7L2, TERT, TFF1, TFF2, TFF3, TGFA, TGFB1, TGFBR1, TGM1, TGM2, TIGAR, TIMP1,
TIMP3, TJP1, TLR1, TLR10, TLR2, TLR3, TLR4, TLR5, TLR9, TM4SF4, TNF, TNFAIP3, TNFRSF11B, TNFRSF19, TNFRSF8, TNFSF10, TNFSF13B, TNFSF14, TNFSF15, TOLLIP, TP53, TPH1, TRAF3IP2, TREM1, TRPC1,
TRPM6, TRPV1, TRPV4, TRPV6, TSC22D1, TSLP, TTC7A, TXK, UBD, UBE4A, UGT1A1, UGT1A6, UGT1A9, UGT2B7, VANGL1, VCAM1, VDR, VEGFA, VIL1, VILL, VIP, VIPR1, VIPR2, VSIG4, VWF,
WNT1, WNT11, XIAP, YAP1, YBX1, YBX3, ZEB2, ZNF148
